Organism: Homo sapiens
Source: miEAA, miRTarBase mature

microRNAs (37):
hsa-miR-1236-3p, hsa-miR-130b-5p, hsa-miR-140-3p, hsa-miR-186-3p, hsa-miR-302c-5p, hsa-miR-3064-3p, hsa-miR-3149, hsa-miR-361-5p, hsa-miR-3692-3p, hsa-miR-374a-3p, hsa-miR-4272, hsa-miR-4328, hsa-miR-4659a-3p, hsa-miR-4659b-3p, hsa-miR-4714-3p, hsa-miR-4727-5p, hsa-miR-4735-5p, hsa-miR-4753-3p, hsa-miR-4768-5p, hsa-miR-4769-3p, hsa-miR-4775, hsa-miR-4778-3p, hsa-miR-5094, hsa-miR-552-5p, hsa-miR-599,
hsa-miR-603, hsa-miR-6728-3p, hsa-miR-6768-5p, hsa-miR-6809-3p, hsa-miR-6817-3p, hsa-miR-6817-5p, hsa-miR-6833-3p, hsa-miR-6844, hsa-miR-6873-3p, hsa-miR-6875-3p, hsa-miR-7110-3p, hsa-miR-8485

microRNA set: PLCL1
